Organism: Homo sapiens
Source: Enrichr library Rare Diseases AutoRIF Gene Lists
Set type: genes associated with a disease
Resource: https://amp.pharm.mssm.edu/geneshot/

Genes (220):
AAAS, ABR, ACO2, ACTL7A, ACTL7B, ADA, ADAR, ADRA2A, AFP, AGA, AIP, AIRE, AMN, APOE, APTX, ARHGEF10, ARL6IP1, ATF3, ATL1, ATL3, BAD, BCL2L1, BCL2L11, BDNF, BOLL,
BSCL2, C2, C3, C4A, C4B, C5, C6, CA1, CA2, CA3, CAD, CARS1, CASP3, CAST, CCT4, CCT5, CD46, CDKN2A, CFP, CGNL1, CHUK, CIC, CIMAP3, CNTF, CREB1,
CTNNAL1, CTNS, DBH, DBT, DCTN1, DHH, DMAP1, DNAJB2, DNM2, DNMT1, DST, DYNC1H1, EGFR, EGR2, ELK1, ELP1, ELP2, ELP3, ELP4, EN1, ERG, FAP, FBXW10B, FES, FIG4,
FLVCR1, FOXD3, FRRS1L, FYB1, G6PD, GAL, GAN, GAPDH, GARS1, GAS1, GAST, GCA, GDAP1, GDNF, GJB1, GPI, HARS1, HBA1, HDAC6, HMX3, HNRNPA2B1, HP, HSPB1, HSPB3, HSPB8,
IARS2, IDE, IGHMBP2, IKBKB, IKBKE, IL1R1, INS, ITCH, ITGB4, KIF1A, KIF1B, KIF5A, KIN, KY, LEPR, LIFR, LITAF, LMNA, MAD2L1BP, MAL, MARCO, MARS1, MCOLN1, MFN2, MIF,
MOK, MPZ, MSC, MTMR2, MYC, MYO5A, NAPB, NAV1, NDN, NDRG1, NEFL, NFIL3, NGF, NGFR, NINJ1, NODAL, NOVA1, NPS, NPY, NR4A3, NTRK1, OPA1, OSR1, PAX3, PAX6,
PCNA, PGD, PGP, PKLR, PMP22, PNP, POLG, POMC, PRDM12, PRKN, PRNP, PRX, RBM24, REEP1, REN, RET, RETREG1, RILP, RUNX3, S1PR1, SBF2, SCAI, SCD, SCN9A, SETX,
SF3B1, SFN, SH3TC2, SLC12A6, SMN1, SMN2, SNCG, SOX10, SOX9, SPR, SPTLC1, SPTLC2, SPTLC3, SRI, SRSF3, STIP1, STMN2, STRADA, TARDBP, TCP1, TDP1, TECPR2, TG, TLX3, TMEM245,
TOR1A, TP53, TPM3, TPR, TPSAB1, TRH, TRHDE, TRPV1, TRPV4, TTR, TUBA1A, TUBB3, TWNK, UHRF1, UNK, VIP, WNK1, WNK4, XG, XPA

Gene list: Hereditary sensory and autonomic neuropathy type 2
